Organism: Danio rerio
Source: FishEnrichr library GO Biological Process 2018
Set type: genes annotated to a Gene Ontology biological process

Genes (16):
- acvr1l (activin A receptor, type 1 like)
- atl1 (atlastin GTPase 1)
- mgaa (MAX dimerization protein MGA a)
- ndr2 (nodal-related 2)
- nog1 (noggin 1)
- nog2 (noggin 2)
- nog3 (noggin 3)
- nog5 (noggin 5)
- nup62l (nucleoporin 62 like)
- pnpla6 (patatin-like phospholipase domain containing 6)
- skila (SKI-like proto-oncogene a)
- smad5 (SMAD family member 5)
- smoc2 (SPARC related modular calcium binding 2)
- tll1 (tolloid-like 1)
- tsc22d3 (TSC22 domain family, member 3)
- twsg1b (twisted gastrulation BMP signaling modulator 1b)

Set: lzts2a
